hereditary nonpolyposis colorectal cancer type 6
Rattus norvegicus, Alliance of Genome Resources disease annotations

A Lynch syndrome that has material basis in heterozygous mutation in the TGFBR2 gene on chromosome 3p22.

Identifier: DOID:0070273
Synonyms: hereditary nonpolyposis colon cancer type 6; HNPCC6
Parent terms: is a Lynch syndrome
Evidence codes: IEA electronic annotation

Associated genes (1):
- Tgfbr2 (transforming growth factor, beta receptor 2): implicated via orthology, IEA based on TGFBR2 (Hsa)
